Organism: Sus scrofa
Source: Gene Ontology annotations
Aspect: biological process
Evidence codes: IEA electronic annotation

Genes annotated directly: involved in, IEA (7):
- VAMP4 (vesicle associated membrane protein 4)
- VTI1B (vesicle transport through interaction with t-SNAREs 1B)
- RAB10 (RAB10, member RAS oncogene family)
- RAB8A (RAB8A, member RAS oncogene family)
- VAMP8 (vesicle associated membrane protein 8)
- LOC100622718 (syntaxin-8)
- DEF6 (DEF6 guanine nucleotide exchange factor)

Further genes annotated to more specific terms (83):
- ANK3 (ankyrin 3)
- ANKRD27 (ankyrin repeat domain 27)
- ANKRD50 (ankyrin repeat domain containing 50)
- ARF6 (ADP ribosylation factor 6)
- ARFGEF2 (ADP ribosylation factor guanine nucleotide exchange factor 2)
- ARFRP1 (ADP ribosylation factor related protein 1)
- ARL3 (ADP ribosylation factor like GTPase 3)
- ARL4C (ADP ribosylation factor like GTPase 4C)
- BLZF1 (basic leucine zipper nuclear factor 1)
- CCDC22 (coiled-coil domain containing 22)
- CCDC93 (coiled-coil domain containing 93)
- CEP19 (centrosomal protein 19)
- COMMD1 (copper metabolism domain containing 1)
- DENND1A (DENN domain containing 1A)
- DENND1B (DENN domain containing 1B)
- DYNC1LI1 (dynein cytoplasmic 1 light intermediate chain 1)
- EHBP1 (EH domain binding protein 1)
- EHBP1L1 (EH domain binding protein 1 like 1)
- EHD1 (EH domain containing 1)
- EHD2 (EH domain containing 2)
- EHD3 (EH domain containing 3)
- EHD4 (EH domain containing 4)
- ERBIN (erbb2 interacting protein)
- EXOC1 (exocyst complex component 1)
- EXOC2 (exocyst complex component 2)
- EXOC4 (exocyst complex component 4)
- EXOC6 (exocyst complex component 6)
- EXOC6B (exocyst complex component 6B)
- EXOC8 (exocyst complex component 8)
- GGA1 (golgi associated, gamma adaptin ear containing, ARF binding protein 1)
- GGA2 (golgi associated, gamma adaptin ear containing, ARF binding protein 2)
- GGA3 (golgi associated, gamma adaptin ear containing, ARF binding protein 3)
- GOLGA4 (golgin A4)
- GOLGA7 (golgin A7)
- GOLPH3L (golgi phosphoprotein 3 like)
- GRIP2 (glutamate receptor interacting protein 2)
- KRT18 (keratin 18)
- LLGL2 (LLGL scribble cell polarity complex component 2)
- LMTK2 (lemur tyrosine kinase 2)
- MICALL1 (MICAL like 1)
- MICALL2 (MICAL like 2)
- NSF (N-ethylmaleimide sensitive factor, vesicle fusing ATPase)
- NSG1 (neuronal vesicle trafficking associated 1)
- OPTN (optineurin)
- PHAF1 (phagosome assembly factor 1)
- PREPL (prolyl endopeptidase like)
- PTPN23 (protein tyrosine phosphatase non-receptor type 23)
- RAB11A (RAB11A, member RAS oncogene family)
- RAB11FIP3 (RAB11 family interacting protein 3)
- RAB12 (RAB12, member RAS oncogene family)
- RAB13 (RAB13, member RAS oncogene family)
- RAB14 (RAB14, member RAS oncogene family)
- RAB17 (RAB17, member RAS oncogene family)
- RAB26 (RAB26, member RAS oncogene family)
- RAB34 (RAB34, member RAS oncogene family)
- RAB8B (RAB8B, member RAS oncogene family)
- RABEP1 (rabaptin, RAB GTPase binding effector protein 1)
- SCRIB (scribble planar cell polarity protein)
- SEC16A (SEC16 homolog A, endoplasmic reticulum export factor)
- SNF8 (SNF8 subunit of ESCRT-II)
- SNX17 (sorting nexin 17)
- SNX30 (sorting nexin family member 30)
- SNX31 (sorting nexin 31)
- SNX4 (sorting nexin 4)
- SNX7 (sorting nexin 7)
- SPTBN1 (spectrin beta, non-erythrocytic 1)
- STX16 (syntaxin 16)
- STXBP5 (syntaxin binding protein 5)
- STXBP5L (syntaxin binding protein 5L)
- SYS1 (SYS1 golgi trafficking protein)
- TRARG1 (trafficking regulator of GLUT4 (SLC2A4) 1)
- VAMP5 (vesicle associated membrane protein 5)
- VAMP7 (vesicle associated membrane protein 7)
- VPS29 (VPS29 retromer complex component)
- VPS35 (VPS35 retromer complex component)
- VPS35L (VPS35 endosomal protein sorting factor like)
- VPS50 (VPS50 subunit of EARP/GARPII complex)
- VPS51 (VPS51 subunit of GARP complex)
- VPS52 (VPS52 subunit of GARP complex)
- VPS53 (VPS53 subunit of GARP complex)
- VPS54 (VPS54 subunit of GARP complex)
- VTI1A (vesicle transport through interaction with t-SNAREs 1A)
- WASHC1 (WASH complex subunit 1)

GO term: vesicle-mediated transport to the plasma membrane
The directed movement of substances to the plasma membrane in transport vesicles that fuse with the plasma membrane by exocytosis.
Identifier: GO:0098876
Parent terms: is a vesicle-mediated transport; is a localization within membrane
Child terms with annotated genes: Golgi to plasma membrane transport (40); endocytic recycling (52); neurotransmitter receptor transport to plasma membrane (7)
